MARCHF3 (Homo sapiens): relations recorded in curated interaction databases

MARCHF3 interacts with AASDHPPT (BioGRID) [PMID 32614325]; APLP2 (BioGRID) [PMID 32614325]; APOL2 (IntAct/BioGRID) [PMID 32296183]; APP (BioGRID) [PMID 21832049]; ATAD1 (BioGRID) [PMID 32614325]; ATF6B (BioGRID) [PMID 32614325]; BAG2 (BioGRID) [PMID 32614325]; CBR1 (BioGRID) [PMID 32614325]; CHPF2 (BioGRID) [PMID 32614325]; DLG1 (IntAct) [PMID 24550280]; DPYSL2 (BioGRID) [PMID 32614325]; ENDOD1 (BioGRID) [PMID 32614325]; FAM131B (BioGRID) [PMID 32614325]; FATE1 (IntAct/BioGRID) [PMID 32296183]; HMGCR (BioGRID) [PMID 32614325]; IL3RA (BioGRID) [PMID 35075102]; ILF3 (BioGRID) [PMID 32614325]; ITCH (BioGRID) [PMID 32614325]; LSR (BioGRID) [PMID 32614325]; NCSTN (BioGRID) [PMID 32614325]; NDUFS2 (BioGRID) [PMID 32614325]; NEDD4L (BioGRID) [PMID 32614325]; NOTCH2 (BioGRID) [PMID 32614325]; PTPRF (BioGRID) [PMID 32614325]; RNFT1 (BioGRID) [PMID 32614325].
MARCHF3 interacts with SLC39A10 (BioGRID) [PMID 32614325]; SLC3A2 (BioGRID) [PMID 32614325]; SRP9 (BioGRID) [PMID 32614325]; TFRC (BioGRID) [PMID 32614325]; TM9SF2 (BioGRID) [PMID 32614325]; TMEM201 (BioGRID) [PMID 32614325]; TMX2 (BioGRID) [PMID 32614325]; TNFRSF10B (BioGRID) [PMID 32614325]; TYMS (BioGRID) [PMID 32614325]; UBE2D2 (IntAct/BioGRID) [PMID 19549727]; UBE2D3 (IntAct/BioGRID) [PMID 19549727]; UBE2D4 (IntAct/BioGRID) [PMID 19549727]; UBE2E1 (IntAct/BioGRID) [PMID 19549727]; UBE2E2 (IntAct/BioGRID) [PMID 19549727]; UBE2K (IntAct/BioGRID) [PMID 19549727, 32814053]; UBE2M (BioGRID) [PMID 32614325]; UBE2W (IntAct/BioGRID) [PMID 19549727]; VAMP7 (BioGRID) [PMID 32614325]; WWP2 (BioGRID) [PMID 32614325].